Phenotype: abnormal molar crown morphology
Species: Mus musculus
Database: Mouse Genome Informatics, Mammalian Phenotype annotations of single-gene genotypes
Description: any structural anomaly of the part of a molar that is covered by enamel
Identifier: MP:0003932
Parent terms: is a abnormal molar morphology
Child terms with annotated genes: abnormal molar cusp morphology (15)

Genes whose perturbation gives this phenotype (10):
- Nectin1 (nectin cell adhesion molecule 1): Nectin1<tm1Ytk>/Nectin1<tm1Ytk> PMID:21038445
- Rps6ka3 (ribosomal protein S6 kinase A3): Rps6ka3<tm1.1Kry>/Y PMID:24416220
- Amelx (amelogenin, X-linked): Amelx<tm2Msnd>/Amelx<tm2Msnd> PMID:16707492
- Dlx5 (distal-less homeobox 5): Dlx5<tm1Jlr>/Dlx5<tm1Jlr> PMID:10433912
- Ambn (ameloblastin): Ambn<tm1Nid>/Ambn<tm1Nid> PMID:15583034
- Wnt10a (WNT family member 10A): Wnt10a<tm1.1(KOMP)Vlcg>/Wnt10a<tm1.1(KOMP)Vlcg> PMID:25629078
- Ngfr (nerve growth factor receptor (TNFR superfamily, member 16)): Ngfr<tm1Jae>/Ngfr<tm1Jae> PMID:9268129
- Sostdc1 (sclerostin domain containing 1): Sostdc1<tm1Nit>/Sostdc1<tm1Nit> PMID:16179481
- Enam (enamelin): Enam<tm1.1Jcch>/Enam<tm1.1Jcch> PMID:18252720
- Ostm1 (osteopetrosis associated transmembrane protein 1): Ostm1<gl>/Ostm1<gl>

Further genes annotated to more specific terms (11):
- Chuk (conserved helix-loop-helix ubiquitous kinase)
- Eda (ectodysplasin-A)
- Edar (ectodysplasin-A receptor)
- Edaradd (EDAR associated via death domain)
- Fam20a (FAM20A, golgi associated secretory pathway pseudokinase)
- Grem2 (gremlin 2, DAN family BMP antagonist)
- Lrp4 (low density lipoprotein receptor-related protein 4)
- Lrp6 (low density lipoprotein receptor-related protein 6)
- Nkx2-3 (NK2 homeobox 3)
- Sp6 (trans-acting transcription factor 6)
- Spry2 (sprouty RTK signaling antagonist 2)
